Organism: Homo sapiens
Source: Human Reference Atlas ASCT+B tables
Organ: allen brain
References: https://doi.org/10.64898/2025.12.15.694513

Gene markers (3):
- LINC01799 (long intergenic non-protein coding RNA 1799)
- TBR1 (T-box brain transcription factor 1)
- PAX6 (paired box 6)

Cell type: GPi Shell, allen brain
Located in: globus pallidus internal
